# ibuprofen

Organism: Homo sapiens
Source: DrugCentral

Targets (9):
- CYP2C9 (cytochrome P450 family 2 subfamily C member 9): pKi 4.3; enzyme
- ALOX5 (arachidonate 5-lipoxygenase): enzyme
- PTGS1 (prostaglandin-endoperoxide synthase 1): inhibitor; mechanism of action; pIC50 5.12; enzyme
- AKR1C2 (aldo-keto reductase family 1 member C2): pIC50 4.37; enzyme
- CXCL8 (C-X-C motif chemokine ligand 8): pIC50 7.3; cytokine
- AKR1C3 (aldo-keto reductase family 1 member C3): pIC50 4.48; enzyme
- SLC5A8 (solute carrier family 5 member 8): inhibitor; pIC50 4.2; transporter
- PTGS2 (prostaglandin-endoperoxide synthase 2): inhibitor; mechanism of action; pIC50 5.14; enzyme
- ASIC1 (acid sensing ion channel subunit 1): blocker; pIC50 3.53; ion channel
